Organism: Homo sapiens
Source: Enrichr library Rare Diseases AutoRIF Gene Lists
Set type: genes associated with a disease
Resource: https://amp.pharm.mssm.edu/geneshot/

Genes (139):
- ACADVL (acyl-CoA dehydrogenase very long chain)
- AFP (alpha fetoprotein)
- AGA (aspartylglucosaminidase)
- AGGF1 (angiogenic factor with G-patch and FHA domains 1)
- AIDA (axin interactor, dorsalization associated)
- AKT1 (AKT serine/threonine kinase 1)
- AMH (anti-Mullerian hormone)
- ANG (angiogenin)
- ASL (argininosuccinate lyase)
- BAD (BCL2 associated agonist of cell death)
- BCR (BCR activator of RhoGEF and GTPase)
- BOC (BOC cell adhesion associated, oncogene regulated)
- BOLL (boule RNA binding protein)
- BRAF (B-Raf proto-oncogene, serine/threonine kinase)
- C2 (complement C2)
- C3 (complement C3)
- C5 (complement C5)
- C6 (complement C6)
- C7 (complement C7)
- CAD (carbamoyl-phosphate synthetase 2, aspartate transcarbamylase, and dihydroorotase)
- CAST (calpastatin)
- CBLIF (cobalamin binding intrinsic factor)
- CD34 (CD34 molecule)
- CHAT (choline O-acetyltransferase)
- CHM (CHM Rab escort protein)
- CMC1 (C-X9-C motif containing 1)
- COL3A1 (collagen type III alpha 1 chain)
- CPT2 (carnitine palmitoyltransferase 2)
- CYP1B1 (cytochrome P450 family 1 subfamily B member 1)
- DAB2 (DAB adaptor protein 2)
- DCC (DCC netrin 1 receptor)
- DLL4 (delta like canonical Notch ligand 4)
- DNMT3A (DNA methyltransferase 3 alpha)
- DPT (dermatopontin)
- ECD (ecdysoneless cell cycle regulator)
- EGFR (epidermal growth factor receptor)
- EMX1 (empty spiracles homeobox 1)
- EPHA3 (EPH receptor A3)
- EPHB4 (EPH receptor B4)
- ERG (ETS transcription factor ERG)
- F2 (coagulation factor II, thrombin)
- FES (FES proto-oncogene, tyrosine kinase)
- FGF2 (fibroblast growth factor 2)
- FGF8 (fibroblast growth factor 8)
- FGFR2 (fibroblast growth factor receptor 2)
- FH (fumarate hydratase)
- FLT4 (fms related receptor tyrosine kinase 4)
- FOXC2 (forkhead box C2)
- GAN (gigaxonin)
- GATA1 (GATA binding protein 1)
- GDA (guanine deaminase)
- GLA (galactosidase alpha)
- GNAQ (G protein subunit alpha q)
- HDAC9 (histone deacetylase 9)
- HEBP1 (heme binding protein 1)
- HIF1A (hypoxia inducible factor 1 subunit alpha)
- ICAM1 (intercellular adhesion molecule 1)
- IDE (insulin degrading enzyme)
- IGF2 (insulin like growth factor 2)
- IGF2R (insulin like growth factor 2 receptor)
- INA (internexin neuronal intermediate filament protein alpha)
- ING5 (inhibitor of growth family member 5)
- ITCH (itchy E3 ubiquitin protein ligase)
- KCNQ1 (potassium voltage-gated channel subfamily Q member 1)
- KRIT1 (KRIT1 ankyrin repeat containing)
- KY (kyphoscoliosis peptidase)
- LARS1 (leucyl-tRNA synthetase 1)
- LAT (linker for activation of T cells)
- LEFTY1 (left-right determination factor 1)
- LEFTY2 (left-right determination factor 2)
- LUM (lumican)
- M6PR (mannose-6-phosphate receptor, cation dependent)
- MAG (myelin associated glycoprotein)
- MAL (mal, T cell differentiation protein (MAL blood group))
- MARCO (macrophage receptor with collagenous structure)
- MMP2 (matrix metallopeptidase 2)
- MMP9 (matrix metallopeptidase 9)
- MOS (MOS proto-oncogene, serine/threonine kinase)
- MSN (moesin)
- MTOR (mechanistic target of rapamycin kinase)
- MYB (MYB proto-oncogene, transcription factor)
- NDP (norrin cystine knot growth factor NDP)
- NF1 (neurofibromin 1)
- NF2 (NF2, moesin-ezrin-radixin like (MERLIN) tumor suppressor)
- NFE2L2 (NFE2 like bZIP transcription factor 2)
- NODAL (nodal growth differentiation factor)
- NOTCH3 (notch receptor 3)
- NSF (N-ethylmaleimide sensitive factor, vesicle fusing ATPase)
- OSCAR (osteoclast associated Ig-like receptor)
- PALM (paralemmin)
- PDCD10 (programmed cell death 10)
- PDGFRB (platelet derived growth factor receptor beta)
- PIK3CA (phosphatidylinositol-4,5-bisphosphate 3-kinase catalytic subunit alpha)
- PITX2 (paired like homeodomain 2)
- PKD2 (polycystin 2, transient receptor potential cation channel)
- POLE (DNA polymerase epsilon, catalytic subunit)
- POMC (proopiomelanocortin)
- POR (cytochrome p450 oxidoreductase)
- PTEN (phosphatase and tensin homolog)
- PTS (6-pyruvoyltetrahydropterin synthase)
- RAP1A (RAP1A, member of RAS oncogene family)
- RASA1 (RAS p21 protein activator 1)
- RASA2 (RAS p21 protein activator 2)
- RECK (reversion inducing cysteine rich protein with kazal motifs)
- RET (ret proto-oncogene)
- RHO (rhodopsin)
- RPE (ribulose-5-phosphate-3-epimerase)
- RRH (retinal pigment epithelium-derived rhodopsin homolog)
- SACS (sacsin molecular chaperone)
- SALL3 (spalt like transcription factor 3)
- SCD (stearoyl-CoA desaturase)
- SDHB (succinate dehydrogenase complex iron sulfur subunit B)
- SDHD (succinate dehydrogenase complex subunit D)
- SELL (selectin L)
- SHH (sonic hedgehog signaling molecule)
- SLA (Src like adaptor)
- SLC12A2 (solute carrier family 12 member 2)
- SMARCA4 (SWI/SNF related BAF chromatin remodeling complex subunit ATPase 4)
- SOX18 (SRY-box transcription factor 18)
- SRF (serum response factor)
- SRI (sorcin)
- SST (somatostatin)
- STAR (steroidogenic acute regulatory protein)
- STH (saitohin)
- TAT (tyrosine aminotransferase)
- TGFB2 (transforming growth factor beta 2)
- TIMP3 (TIMP metallopeptidase inhibitor 3)
- TNFSF12 (TNF superfamily member 12)
- TPO (thyroid peroxidase)
- TPTE (transmembrane phosphatase with tensin homology)
- TRH (thyrotropin releasing hormone)
- TSC1 (TSC complex subunit 1)
- TSC2 (TSC complex subunit 2)
- TTPA (alpha tocopherol transfer protein)
- TUBB4A (tubulin beta 4A class IVa)
- VEGFA (vascular endothelial growth factor A)
- VHL (von Hippel-Lindau tumor suppressor)
- VIP (vasoactive intestinal peptide)
- VWF (von Willebrand factor)

Gene list: Parkes Weber syndrome
